Organism: Homo sapiens
Source: ChEA3, Enrichr query co-occurrence library
Content: the 300 genes that most often appear with the factor in gene lists submitted for enrichment analysis

Co-occurring genes (298):
BHLHE40 NCOA3 GDF15 PTP4A3 EGR1 ITM2C EEF1D HOOK2 PYCR3 MRPS12 DDIT4 LRIG1 LRFN4 H2AX PKN1 MRPL41 ID3 SLC33A2 DNPEP AURKB ID1 SMIM29 JUNB CDT1 JUN
FASN SACK1H EXOSC4 NEURL1 HHAT GPAA1 FEM1C PIM3 IRF2BP1 ZC3H3 DDR2 BOP1 MYC NAPRT B3GALT6 SLC52A2 SCRIB THEM6 RECQL4 PPP1R16A PLEC TRMT61A PWWP2B MRPS7 DUSP12
ABCB1 SLC16A3 GADD45B NR5A1 SPATA2L FANCA PXDN ZNHIT2 FOS CCDC85B CENPB TRIM47 MCRIP2 SERTAD1 SREBF1 CELSR1 METRN EFNA2 CEBPB NR2F6 PUF60 GRINA ZFPM1 SPHK2 RPUSD1
JUND MXD4 KLF16 TSKU CHTF18 SLC2A1 PPDPF SSBP4 MKNK2 CDKN1A PLPPR3 SOCS2 CEBPD TRIB3 WDR81 ZFP36 TSPAN4 IRS2 CYC1 YDJC PARP10 MLF2 LY6E KIFC2 HAGHL
NPPC NME3 SLC25A22 COMTD1 RHPN1 AGRN ATP5F1D IER3 PUSL1 ISG15 HYAL1 RNF126 RNASE12 ATF3 LRRC14 COMMD5 MIB2 H1-10 RASSF7 MT2A MBD3 ZFTRAF1 LFNG FSCN1 TNFRSF12A
RAB40C BCL3 HES6 SCAND1 MRPL12 ANTKMT CSTB PLEKHH3 CBX2 FBXL6 PMEPA1 MED16 GAMT CAPN15 PIGQ ADM FADS1 HPS6 HSPB1 MIDN TRABD SCARF2 PDPK1 BRAT1 CEBPA
CTXN1 SLC7A5 UBALD1 TUBB4B ARMC5 SLC39A4 ZDHHC8 DUSP5 INF2 MRTFA EFHD2 FOSL2 HMGA1 HOOK1 MCM7 PGAP3 E2F2 METRNL ESRRA MELTF TOMM40 DCTPP1 WDR18 SLC19A1 SAC3D1
FBXW5 BTG2 GPSM1 FJX1 MARCKSL1 TMUB1 ABHD8 GADD45G AGO2 TONSL CHAC1 ADAP1 MAF1 TST ARHGAP39 IER5L SOX12 LRP3 CSRNP1 ADCK5 FOSL1 UHRF1 TEDC1 THBS1 EPN1
PNPLA2 VPS28 E4F1 FAAP100 CHPF TMEM160 TSSC4 LGALS1 POLRMT PHLDA3 CITED2 SLC25A10 TRIB1 PRR7 CRIP2 SAPCD2 ACAP3 APRT SGK1 PHLDA1 FZD2 PAQR4 NUBP2 CBX4 ZNF467
POLR1G GNB1L RARA TUBA4A CITED4 UBE2S SIX5 GSDMD RHBDD3 CTDSP2 SIVA1 SERPINB8 NOTCH1 E2F1 SRCAP TELO2 TMEM132A BBC3 POLR1B PIGU FZD9 KLF2 S100A9 RPS6KA4 CXXC5
GPX4 FBXL15 CD320 AGPAT2 PRNP LMNA TRAF3 TTYH3 EIF4EBP1 ASPSCR1 FAM20C PYCR1 FRAT2 FAM89B IRS1 NFIC CHCHD10 PCSK4 LRRC45 SH3PXD2A VEGFB CHD6 TACC3 NFIX NDUFS7
TK1 SHARPIN TLCD1 RXRA CCDC106 TFAP4 TMEM250 FOSB PAFAH1B3 BCAR1 RHOB RPL8 MAP3K11 PRKCSH CDC20 MRPL13 CDCA4 PDLIM7 MPST ATAD3A IER5 NAPSA IER2

Transcription factor: TIGD5 (tigger transposable element derived 5)
